Organism: Homo sapiens
Source: Harmonizome dataset GO Biological Process Annotations 2025
Set type: biological process
Association: gene-biological process associations from curated gene annotations
Measurement: association by literature curation

Genes (12):
- CLASP2 (cytoplasmic linker associated protein 2)
- EMILIN1 (elastin microfibril interfacer 1)
- SMAD3 (SMAD family member 3)
- SMAD4 (SMAD family member 4)
- TGFBR1 (transforming growth factor beta receptor 1)
- DAG1 (dystroglycan 1)
- PHLDB1 (pleckstrin homology like domain family B member 1)
- AGXT (alanine--glyoxylate aminotransferase)
- CLASP1 (cytoplasmic linker associated protein 1)
- PHLDB2 (pleckstrin homology like domain family B member 2)
- RGCC (regulator of cell cycle)
- TGFB1 (transforming growth factor beta 1)

Set: positive regulation of extracellular matrix assembly
Any process that activates or increases the frequency, rate or extent of extracellular matrix assembly. (Gene Ontology, GO_1901203)
Link: http://amigo.geneontology.org/amigo/term/GO:1901203
